Gene list: tenofovir
Species: Homo sapiens
Database: Harmonizome dataset CTD Gene-Chemical Interactions
Link: http://ctdbase.org/detail.go?type=chem&acc=C096918
Set type: chemical
Association: gene-chemical associations by manual literature curation
Measurement: association by literature curation

Genes (7):
- CCL20 (C-C motif chemokine ligand 20)
- NOS3 (nitric oxide synthase 3)
- SLC22A6 (solute carrier family 22 member 6)
- BNIP3L (BCL2 interacting protein 3 like)
- CYP2C9 (cytochrome P450 family 2 subfamily C member 9)
- EDN1 (endothelin 1)
- CXCL8 (C-X-C motif chemokine ligand 8)
